# FAD-dependent H3K4me/H3K4me3 demethylase activity (GO:0140682)

Organism: Homo sapiens
Source: miEAA, GO Annotations indirect mature

microRNAs (10):
- hsa-miR-137-3p
- hsa-miR-148b-3p
- hsa-miR-155-5p
- hsa-miR-192-5p
- hsa-miR-215-5p
- hsa-miR-23b-3p
- hsa-miR-329-3p
- hsa-miR-373-3p
- hsa-miR-500a-5p
- hsa-miR-708-5p
